Organism: Homo sapiens
Source: Harmonizome dataset DISEASES Text-mining Gene-Disease Association Evidence Scores
Set type: disease
Association: gene-disease associations from automated text-mining of biomedical literature
Measurement: association by text-mining

Genes (544):
CBLIF, FTH1, FTL, TF, TFRC, TMPRSS6, HAMP, GAST, ALB, TKT, F2, TTR, CSN1S1, TG, CYGB, HJV, BGLAP, TCN2, GPX1, GPX5, GPX4, CRP, F3, ATP4A, CD79A,
PEMT, ATP12A, GGCX, TCN1, PROS1, VKORC1, F7, SLC11A2, TRH, HFE, CP, MGP, ALPG, ALPP, ALPL, SLC44A1, CBL, INS, BMP6, TPO, KYNU, TFR2, IGF1, EPO, TDO2,
CYBRD1, GSR, LTF, DNAH8, HP, LCT, HPR, HBA1, HBA2, PIGA, SELENOS, CHGA, HEPH, CD4, CHDH, SOD2, OGDH, LEP, SLC40A1, IL6, PTH, AIRE, TGM5, SERPINA7, CAT,
UBE2D1, SAXO6, CLYBL, ETNK1, SLC6A19, CNPY3, F8, SACK1D, GPX3, GHRL, GPX6, HAAO, BCHE, SLC19A2, NCKAP5, EPGN, NAPRT, GPR148, SST, MGAM, MTR, TMPRSS15, SERPINC1, STEAP3, COPZ1,
HBD, UGT3A2, HBE1, IGFBP3, PLPPR4, SLC19A3, HCAR2, BHMT, TNF, RGN, GPX8, UGT2A1, F5, THTPA, HACL1, TRERF1, FOXB1, F9, INSL4, FLAD1, SLC23A1, UGT2A3, UGT3A1, CDKN3, HPX,
LIN7A, TPK1, ARL6IP5, PCYT2, PAQR7, GOT2, NCR3, ANKLE2, IDH3B, GPT2, GGT1, LAP3, DECR1, G6PD, GAS6, QPRT, TIMELESS, THPO, GOT1, ARSL, CCK, MB, DDX42, CALCA, ACOX3,
DIO1, GAD2, GADD45GIP1, HAL, POMC, KRT84, CES3, SLC1A5, UGT2B28, HLA-DOA, SLC44A2, ACO1, HGS, HBB, PGA4, PGA3, ARHGEF3, ACHE, FECH, WIPF2, ALAD, CACNA2D3, DCPS, HLA-C, LMAN1,
TXNDC9, MIOX, MCFD2, PRDX4, MEN1, VWF, GNMT, BMP1, MTHFR, HMOX1, MMUT, GYPC, MS4A3, TREH, ADAMTS8, AEN, IL2, MT4, FHL1, CCBE1, NNMT, FGF23, RPAP3, SLC6A20, P4HB,
GSPT1, DERA, GCG, COG6, HLA-DRB1, FADS2, FN1, OR10K2, GPT, PIGR, SPARC, PPP6R2, LPCAT3, IGFBP1, IL10, SLC25A20, SERPINA6, UGT1A10, UGT1A8, UGT1A5, SRP72, GAPDH, UGT1A4, C3, CALB1,
TCERG1, ID4, SELENOW, RBP4, LPCAT2, PVALB, AHSG, GKN1, OR5K1, CROCC, THAP3, SIAE, PC, PCSK7, SLC46A1, IDH3G, MBOAT4, IDH3A, ADAR, DPYD, PNPO, COQ9, LPA, DPYS, SLC25A19,
DNMT1, F2R, REN, DAND5, SLC5A1, PARP1, FOXL2, NGDN, EPB41, ACSS2, EMILIN1, FLNA, BCS1L, CHRFAM7A, PMF1, TKTL1, SLC4A4, GPX7, LARGE2, PTGER2, CHAT, SHMT1, LTA4H, KRT86, IDO1,
NDP, DDC, BLMH, REG1A, SERPINB8, PAAF1, CALM3, CALM2, KMO, CALM1, UGT2B11, THEM5, CYB5A, UGT2B10, GLO1, UGT2B15, CHKA, TSHB, CCL23, NGF, VAV2, UGT2B4, NDUFA1, TET1, TPH1,
BMP5, DNMT3L, UGT2B17, CYP7A1, TKTL2, ACE2, DBH, UGT1A7, UGT1A9, GPC1, ZP3, PRDX5, ADH4, TYROBP, APLP2, TNFSF15, ACOX1, APOE, TSHR, PTGER4, TXN, RAB3D, MTHFD1, IGKV3-20, SUV39H1,
KLK15, SPTAN1, GPX2, LNPEP, NLRP12, GMPS, UGT2B7, RUNX2, TFG, SYN1, LYZ, BBOX1, CDKN1B, SIX4, HSPB1, CAMK2B, WARS1, UGT1A6, TXNRD1, IGF2, SMUG1, DSE, SIRT1, PTGIS, TTPA,
ADH1B, TYR, ASPH, ARSI, STN1, ALOX12, UGT1A1, FEN1, CNOT2, FUT6, PRMT2, SLC18A2, DYNLT1, ACP3, SDF4, RPA2, RAD51B, GCGR, PPAN, ATP11A, FOXA1, PTGES, PNMT, CBS, NR1I2,
MCM8, CYP21A2, AFP, NQO1, FGF21, ATM, AMD1, SMAD6, UGT1A3, XRCC6, HPD, SLC10A1, ALDH2, CAMK2G, CCKBR, BNIP3, ORM1, CD38, HK2, SLC2A1, CBR1, CASP3, CKM, RXRA, SFTPB,
OTC, SCARB2, IGF2R, RFX1, DNMT3B, SCN3A, ADIPOR2, HAND2, LIPE, NDUFS2, AVP, CD36, TNFRSF10B, PROC, PTPN3, GUSB, MMD, AIF1, CYP1A2, COL14A1, MINK1, CRYAB, TET2, ENO2, FUT2,
RHO, HSP90B1, PPARA, USF2, NUDT10, ANKRD11, ADIPOR1, NAAA, TCF7, SPP1, FES, DPT, TRIM37, SCARB1, SNAP25, RNF19B, SCN8A, GLUL, GAP43, PLA2G1B, ELOVL2, SIM2, RAET1E, RBFOX3, CT45A1,
CFD, PRL, CNDP1, SLC5A7, ACKR1, BLNK, LPO, ITGB3, NAMPT, APOB, MMP11, APOA1, MPST, SBDS, ABCC1, GSS, GC, UROD, PPY, ADAMTS2, COMP, CPA6, AMY2A, ABO, GGH,
PYGB, SDC2, HLA-DRB5, PYGL, BMP7, ERAS, STEAP1, STING1, PFKM, SLC26A4, NGFR, SCN5A, MSTN, TNFRSF4, FASN, PRSS1, C1R, PYGM, MYH6, CYP2E1, RET, TOB1, FBN1, NR3C1, DCN,
B4GALT1, COG2, BCO1, PER1, PSEN2, SLC43A2, SERPINH1, TP53, PDZD2, GSTA3, GSTA2, CYP2B6, FGD1, GSTA4, OAT, TNNT2, DFFA, CD55, GSTA1, DNAI1, PAX3, MLX, CTSC, FHIT, WDR11,
TYMS, PGC, SI, MBD1, NUTM1, MNX1, CD80, LAMA2, SDC1, PIGF, GH1, SHBG, SERPINB2, ABCC6, TNFSF11, TGFB1, PAH, F10, LPL

Set: nutritional deficiency disease
